GO term: cysteamine dioxygenase activity
Species: Rattus norvegicus
Database: Gene Ontology annotations
Description: Catalysis of the reaction: cysteamine + O2 = H+ + hypotaurine.
Identifier: GO:0047800
Parent terms: is a oxidoreductase activity, acting on single donors with incorporation of molecular oxygen, incorporation of two atoms of oxygen
Aspect: molecular function
Evidence codes: IEA electronic annotation; ISO sequence orthology

Genes annotated directly (1):
- Ado (2-aminoethanethiol dioxygenase): enables, IEA; ISO
